# radial spoke stalk

Organism: Mus musculus
Source: Gene Ontology annotations
Aspect: cellular component
Evidence codes: IPI physical interaction; ISS sequence or structural similarity

Protein complex forming the elongated portion of the radial spoke between the base which binds to the A-tubule of each microtubule outer doublet and the neck which connects to the spoke head within the ciliary or flagellum axoneme.

Genes annotated directly (2):
- Cfap91 (cilia and flagella associated protein 91): colocalizes with, ISS
- Cfap61 (cilia and flagella associated protein 61): colocalizes with, ISS | part of, IPI with Odad2 PMID:34792097; IPI with Rsph3a PMID:34792097; IPI with Ropn1l PMID:34792097; IPI with Ropn1 PMID:34792097

Identifier: GO:0001536
Parent terms: is a protein-containing complex; part of radial spoke
